Thiolase deficiency
Homo sapiens, Enrichr library Rare Diseases AutoRIF ARCHS4 Predictions

Set type: genes associated with a disease
Resource: https://amp.pharm.mssm.edu/geneshot/

Genes (200):
A1CF, ABCB4, ABCD1, ABCG8, ACAA1, ACADVL, ACOX2, ACP2, ACSL1, ACSM5, ACSS2, ADH1B, ADH6, AFM, AGPAT2, AGT, AGXT, AKR1C4, ALB, ALDH4A1, AMBP, ANG, ANGPTL3, ANXA11, APH1A,
APOA5, APOC1, APOC2, APOC3, APOC4-APOC2, APOE, APOH, ARAP1, ARG1, ARHGEF10L, ARHGEF11, ASGR2, ASL, BAAT, BCL3, BHMT2, C2, C3, C4A, C4B, C4BPA, C6, C8A, C8B, CD68,
CEBPA, CEBPB, CERS2, CES1, CFB, CFHR2, CHMP4B, CLUH, CPB2, CREG1, CTDSP1, CTSB, CTSD, CTSZ, CYP27A1, CYP2C18, CYP2C8, CYP2C9, CYP2J2, CYP4F2, DPYS, EHBP1L1, ENTPD5, EPHX1, ESRRA,
F11, F2, F5, F7, F9, FCGRT, FGA, FGB, FGG, FGL1, FLVCR2, FTCD, FURIN, GAA, GJB1, GLUD1, GLYCTK, GNS, GPT, GRINA, GRN, H6PD, HAO1, HEXB, HGD,
HNMT, HP, HPD, HPN, HPR, HPX, HSD17B6, IFI30, IGF2R, IL13RA1, INHBC, ISY1-RAB43, ITIH1, ITIH2, ITIH3, ITIH4, KHNYN, KNG1, LAMP1, LDHD, MAN2B1, MAOB, MAPKAPK2, MAT1A, MBL2,
MGAT1, MOGS, MST1, MTND4P20, NAGLU, NINJ1, NOP9, NR1H3, NR1H4, NR1I2, NUCB1, OGDH, OGFR, ORM1, ORM2, OSGIN1, OTC, PACSIN2, PAH, PC, PCK1, PCK2, PCYT2, PLA2G12B, PLEKHO2,
PLG, POR, PRKCD, PROC, PRODH2, PSAP, RAB20, RBP4, RETSAT, RP5-966M1.6, RXRA, SAA4, SDF4, SEC16B, SELENOP, SEPHS2, SERPINA1, SERPINA4, SERPINC1, SERPIND1, SERPINF2, SLC15A3, SLC22A1, SLC22A7, SLC28A1,
SLC2A2, SLC38A3, SLCO1B1, SLCO2B1, SNTB1, SQOR, STBD1, SUCLG2, TDO2, TF, TMBIM1, TMEM127, TMEM37, TMT1A, TNIP1, TOM1, TPCN1, UGT1A4, UGT2B10, UGT2B4, UGT2B7, UNC93B1, VTN, WDR81, ZDHHC5
